microRNA set: MAGEA9
Species: Homo sapiens
Database: miEAA, miRTarBase mature

microRNAs (1):
- hsa-miR-26b-5p
